Organism: Homo sapiens
Source: DISEASES (Jensen lab), knowledge channel; confidence from 1 to 5

Genes annotated directly (1):
- TBC1D24 (TBC1 domain family member 24): confidence 5, MedlinePlus

Term: DOORS syndrome
A syndrome characterized by sensorineural deafness, onychodystrophy, osteodystrophy, seizures, and intellectual disability that has material basis in homozygous or compound heterozygous mutation in the TBC1D24 gene on chromosome 16p13.3.
Identifier: DOID:0111627
Synonyms: autosomal recessive deafness-onychodystrophy syndrome; brachydactyly due to absence of distal phalanges; deafness, onychodystrophy, osteodystrophy, and mental retardation syndrome; deafness, onychodystrophy, osteodystrophy, impaired intellectual development, and seizures syndrome; deafness-onychodystrophy-osteodystrophy-intellectual disability-seizures syndrome; deafness-onychodystrophy-osteodystrophy-intellectual disability syndrome
Parent terms: is a autosomal recessive disease; is a sensorineural hearing loss; is a intellectual disability; is a syndrome; is a Malformed Nails; is a Congenital Hand Deformities; is a Craniofacial Abnormalities
